GO term: positive regulation of vascular endothelial growth factor signaling pathway
Species: Macaca mulatta
Database: Gene Ontology annotations
Description: Any process that activates or increases the frequency, rate or extent of vascular endothelial growth factor signaling pathway.
Identifier: GO:1900748
Synonyms: activation of vascular endothelial growth factor signalling pathway; activation of VEGF signaling; activation of VEGF-activated signaling pathway; positive regulation of vascular endothelial growth factor signalling pathway; positive regulation of VEGF signaling; positive regulation of VEGF-activated signaling pathway
Parent terms: is a positive regulation of signal transduction; is a regulation of vascular endothelial growth factor signaling pathway
Regulates: positively regulates vascular endothelial growth factor signaling pathway
Aspect: biological process
Evidence codes: IEA electronic annotation; ISS sequence or structural similarity

Genes annotated directly (1):
- ADGRG1 (adhesion G protein-coupled receptor G1): involved in, IEA; ISS

Genes annotated directly: involved in, IEA (12):
- ADAMTS3 (ADAM metallopeptidase with thrombospondin type 1 motif 3)
- CCBE1 (collagen and calcium binding EGF domains 1)
- GREM1 (gremlin 1, DAN family BMP antagonist)
- ITGA5 (integrin subunit alpha 5)
- ITGB1 (integrin subunit beta 1)
- ITGB3 (integrin subunit beta 3)
- JCAD (junctional cadherin 5 associated)
- PROX1 (prospero homeobox 1)
- ROBO1 (roundabout guidance receptor 1)
- SMOC2 (SPARC related modular calcium binding 2)
- VEGFA (vascular endothelial growth factor A)
- VTN (vitronectin)
